Gene list: abnormal aortic sac morphology
Species: Mus musculus (genes given as human orthologs)
Database: Harmonizome dataset MPO Gene-Phenotype Associations
Description: any structural abnormality of the dilated structure that is lined by endothelial cells and located at the arterial pole of the heart just above (distal to) the truncus arteriosus in mammalian embryos; it is the primordial vascular channel from which the aortic arches (and eventually the dorsal aortae) arise; the aortic sac is homologous to the ventral aorta of gill-bearing vertebrates (Mammalian Phenotype Ontology, MP_0012510)
Link: http://www.informatics.jax.org/searches/Phat.cgi?id=MP:0012510
Set type: phenotype
Association: gene-phenotype associations from phenotyping studies of knockout mice
Measurement: association by various assays depending on phenotype

Genes (4):
- CCM2 (CCM2 scaffold protein)
- HAND2 (heart and neural crest derivatives expressed 2)
- KCNH2 (potassium voltage-gated channel subfamily H member 2)
- OVOL2 (ovo like zinc finger 2)
